Relations of Homo sapiens LRRC4 in curated interaction databases, through Pathway Commons

LRRC4 interacts with AGO2 (IntAct) [PMID 17932509]; CIP2A (IntAct/BioGRID) [PMID 28514442, 33961781]; DPP9 (IntAct/BioGRID) [PMID 28514442]; FAM114A2 (IntAct/BioGRID) [PMID 28514442, 33961781]; FBXL13 (BioGRID) [PMID 29348145]; ITGB5 (IntAct/BioGRID) [PMID 28514442]; LCOR (IntAct) [PMID 35914814]; LRRC4C (IntAct/BioGRID) [PMID 28514442, 33961781]; MAPK1 (BioGRID) [PMID 27884160]; MAPK3 (BioGRID) [PMID 27884160]; MID1 (IntAct/BioGRID) [PMID 28514442]; NTNG1 (IntAct) [PMID 21946559]; NTNG2 (IntAct/BioGRID) [PMID 21946559]; POMT2 (IntAct/BioGRID) [PMID 28514442, 33961781]; SPP1 (BioGRID) [PMID 22779921]; STX12 (BioGRID) [PMID 33961781]; TBCD (IntAct/BioGRID) [PMID 28514442, 33961781]; TNPO2 (IntAct/BioGRID) [PMID 28514442, 33961781]; XPO4 (IntAct/BioGRID) [PMID 28514442, 33961781].